Organism: Homo sapiens
Source: Enrichr library Cancer Cell Line Encyclopedia
Set type: genes highly expressed in a cancer cell line relative to other lines
Resource: https://portals.broadinstitute.org/ccle/home

Genes (80):
ABCA8, ADGRF5, AOC1, ATP11A, B3GNT6, BMP5, BPIFA1, BPIFA2, BPIFB1, BRDT, BTC, C16orf89, CARD18, CCN6, CDO1, CLDN10, COL25A1, CRLF1, DAW1, DCAF12L2, DLK1, DUSP13B, ETNPPL, FAM20A, FILIP1,
GIP, HORMAD1, IDO2, IP6K3, KIR2DL1, KIR2DL4, KIR2DS4, KIR3DL2, LAIR2, LEPR, LILRA2, LILRP2, LMO3, LOC100132356, LOC100499466, LOC100505478, LOC541472, LOC729420, LPL, MAGEL2, NKX2-1, NKX2-1-AS1, NRK, P2RY1, PCDHB17P,
PCDHB4, PCDHB6, PCDHB7, PDE10A, PENK, PITX2, POLB, PSG1, RAET1E, RND1, RP1, SAGE1, SCEL, SCN4B, SDR16C5, SFTA3, SFTPA2, SFTPB, SLC6A14, SLCO2A1, SLITRK6, ST8SIA1, SYT5, TDRD10, TMEM178A,
TNFRSF10C, TNNI3, TRPC6, ULBP3, ZNF280A

Set: NCIH1734 LUNG
